non-small cell lung carcinoma
Homo sapiens, Harmonizome dataset GWASdb SNP-Disease Associations

A lung carcinoma that is characterized as any type of epithelial lung cancer other than small cell lung carcinoma. (Human Disease Ontology, DOID_3908)

Link: http://jjwanglab.org/gwasdb/gwasdb2/gwasdb2/go_trait/DOID:3908
Set type: disease
Association: gene-disease associations by manual GWAS curation
Measurement: genetic association by data aggregation from genome-wide association and other genetic association studies

Genes (296):
XKR6, CHRNA3, HYKK, TERT, CHRNB4, IREB2, TP63, XXYLT1, EIF4E2, LOC100507065, FCGBP, ABCC4, SAXO1, DAB1, NELL1, CMKLR1, JAZF1, CELSR2, PIEZO2, TMEM163, SORCS2, APOM, MAP2K4, RGS7, KCNN3,
DSCAM, CTNNAL1, PLCB1, ANKS1A, APBA2, USP10, CYP4F8, ELP1, RYR2, LAMA1, THSD7B, KAT2B, DLST, NCOA2, LINC00189, CDH8, CLPTM1L, BPTF, CDC123, NALCN, DCC, SLC35D2, C8orf34, DELEC1, ABCC1,
FARP1, CACNA1C, CACHD1, FAM178B, MSH5, OGFRL1, MAP3K5, FRMD8, DENND11, TSBP1, PCSK6, C2, IQSEC3, ITPR2, CSMD1, TRPM1, CPNE5, FRRS1L, MAN1B1, LOC146513, SHROOM3, ZMYND15, BBOX1, TTYH1, POLR1H,
LOC100507195, HCG18, LOC441601, ARHGAP24, HLA-DQA1, CFB, WHR1, SLC2A7, BTNL2, PPP1R18, KDM1A, ALKBH6, ATP2A3, DOCK1, CYP39A1, PPEF1, ZC3H3, CLIP3, SRGAP1, TCEA3, SCARB1, CREB3L2, DMD, PTPRO, PAQR5,
GPA33, ADARB2, PRKG1, AIFM2, NIM1K, SP100, RNF39, GTSF1, RNF168, FAM13A, DPH6, MRPL23, FOXP1, SGCZ, ARHGEF10, HS6ST3, HCG9, ABCF1, PPA2, HELQ, CACNA2D3, DLG2, PRKN, GNAI1, NUDT3,
PITPNM3, DOCK5, CDH23, TCF19, DGKI, TMEM222, CEP128, PTPN13, PKHD1, GABRB1, AADACL3, NPFFR2, PPME1, ARID1A, INSC, SLC24A3, LOXHD1, MARCHF1, MTHFR, UTP18, SLIT3, MROH2A, RAI1, MTUS1, ADGRB3,
SASH1, ONECUT2, TNXB, ABCG1, PBX1, MUCL3, CHRNA5, NOTCH4, BACH2, KSR2, POLR1HASP, LDB2, TRIM31, FRMD5, LOC100129636, ZNRF3, ADAMTS7, PRRC2A, C6orf15, GPANK1, SEC63, OR12D3, FLOT1, VLDLR, M6PR,
PHC1, VARS2, EML1, KCNJ3, TLE2, CDH2, SKIC2, PDCD6, UBR1, LOC100507424, FKBP11, MEOX2, CARMIL1, PGBD1, DPF3, ZFP57, LRMDA, PRR16, KLRG1, EGFL8, C5, PSORS1C1, SH3PXD2B, TGM5, HSP90B1,
PTPRD, CNTN5, DDX39B, CHODL, HPSE2, KCNE1, CAMKMT, SLC13A5, STN1, PLEKHG4B, MYH9, SLC17A1, SRD5A2, CLPB, SRD5A3, TMCO6, PRC1, JAML, EHMT2, CA10, SUN5, SGMS1, CAPN12, ZBTB16, MEMO1,
MORF4L1, LINGO2, PCDH17, COL19A1, LOC100506985, BCL11B, TP53BP1, GLDN, JADE2, EBF3, SEMA6D, WNK1, NUCB2, AGBL4, ULK2, PPARA, PSD3, TENM2, SETBP1, TAF9, LOC644662, MRPL54, LOC285692, ACTN4, ALDH7A1,
NELFE, EIF3K, RYR1, ZNF229, LBH, AMPD3, IP6K2, SFTPB, MS4A2, GPR158, PSMA4, ELF3, ROBO2, HCG27, CTNNA2, LRRC4C, CNTN4, TBC1D8, KMT2E, BAZ1A, SORBS3, MCHR2, BSN, REM1, EFR3A,
ARK2C, FMN1, MIR3135B, ATP8A2, ROR1, PCDHA9, RASGRP3, LINC00473, SCAF11, TGFB2, SECISBP2L, HS3ST4, ZNF287, SH2D4B, PDGFB, ITPR3, KLHL31, SPACA1, WWOX, SPRED1, TSPAN33
